Organism: Rattus norvegicus
Source: Rat Genome Database Pathway Ontology annotations
Evidence codes: ISO sequence orthology

Genes annotated directly (18):
- Clp1 (cleavage factor polyribonucleotide kinase subunit 1): ISO PMID:21957020; ISO PMID:24243805
- Cpsf1 (cleavage and polyadenylation specific factor 1): ISO PMID:21957020; ISO PMID:24243805
- Cpsf2 (cleavage and polyadenylation specific factor 2): ISO PMID:21957020; ISO PMID:24243805
- Cpsf3 (cleavage and polyadenylation specific factor 3): ISO PMID:21957020; ISO PMID:24243805
- Cpsf4 (cleavage and polyadenylation specific factor 4): ISO PMID:21957020
- Cpsf6 (cleavage and polyadenylation specific factor 6): ISO PMID:21957020; ISO PMID:24243805
- Cpsf7 (cleavage and polyadenylation specific factor 7): ISO PMID:21957020; ISO PMID:24243805
- Cstf1 (cleavage stimulation factor subunit 1): ISO PMID:21957020; ISO PMID:24243805
- Cstf2 (cleavage stimulation factor subunit 2): ISO PMID:21957020; ISO PMID:24243805
- Cstf2t (cleavage stimulation factor subunit 2, tau variant): ISO PMID:21957020; ISO PMID:24243805
- Cstf3 (cleavage stimulation factor subunit 3): ISO PMID:21957020; ISO PMID:24243805
- Dxo (decapping exoribonuclease): ISO PMID:21957020
- Fip1l1 (factor interacting with PAPOLA and CPSF1): ISO PMID:21957020; ISO PMID:24243805
- Nudt21 (nudix hydrolase 21): ISO PMID:21957020; ISO PMID:24243805
- Pcf11 (PCF11 cleavage and polyadenylation factor subunit): ISO PMID:21957020; ISO PMID:24243805
- Sympk (symplekin scaffold protein): ISO PMID:21957020; ISO PMID:24243805
- Wdr33 (WD repeat domain 33): ISO PMID:21957020; ISO PMID:24243805
- Xrn2 (5'-3' exoribonuclease 2): ISO PMID:21957020

Pathway: RNA polymerase II transcription termination pathway
Termination of transcription is important for partitioning the genome and maintaining adequate expression of neighboring genes.
Identifier: PW:0001332
Parent terms: part of RNA polymerase II transcription pathway
